# FLAVONE TTD 00008046

Organism: Homo sapiens
Source: Enrichr library DSigDB
Set type: genes related to a drug: targets, kinase assay hits, perturbation signatures and literature links
Resource: http://tanlab.ucdenver.edu/DSigDB/DSigDBv1.0/

Genes (13):
ADORA3, AHR, AR, ATAD5, CYP19A1, ESR1, GABRA1, HPGD, NFE2L2, NR0B1, NR1I2, NR3C1, SENP8
